Interstitial lung disease due to SP-C deficiency
Homo sapiens, Orphanet rare diseases and associated genes

A rare genetic interstitial lung disease characterized by diffuse lung disease of variable phenotype ranging from severe respiratory insufficiency in infancy to asymptomatic adults, due to surfactant protein C deficiency. Typical presentation in infancy includes dyspnea, cough, wheezing, and gradual cyanosis, with or without failure to thrive. Radiological findings include diffuse ground-glass opacities in neonates, later interstitial thickening associated with lung hyperinflation, intraparenchymal/subpleural cysts, honeycombing, subpleural nodules, or bronchiectasis. Infiltrates and air leaks are frequent complications.

Identifier: ORPHA:440392
Parent terms: is a Genetic interstitial lung disease; is a Primary interstitial lung disease in childhood and adulthood due to alveolar structure disorder

Associated genes (1):
- SFTPC (surfactant protein C): disease-causing germline mutation(s), PMID:25782673
